Organism: Homo sapiens
Source: miEAA, NPInter mature

microRNAs (1):
- hsa-miR-106a-3p

microRNA set: AC141846.4-001
